APEH
Homo sapiens, Harmonizome dataset Pathway Commons Protein-Protein Interactions

acylaminoacyl-peptide hydrolase. This gene encodes the enzyme acylpeptide hydrolase, which catalyzes the hydrolysis of the terminal acetylated amino acid preferentially from small acetylated peptides. The acetyl amino acid formed by this hydrolase is further processed to acetate and a free amino acid by an aminoacylase. This gene is located within the same region of chromosome 3 (3p21) as the aminoacylase gene, and deletions at this locus are also associated with a decrease in aminoacylase activity. The acylpeptide hydrolase is a homotetrameric protein of 300 kDa with each subunit consisting of 732 amino acid residues. It can play an important role in destroying oxidatively damaged proteins in living cells. Deletions of this gene locus are found in various types of carcinomas, including small cell lung carcinoma and renal cell carcinoma. [provided by RefSeq, Jul 2008] (NCBI Entrez Gene Database, 327)

Link: http://www.ncbi.nlm.nih.gov/gene/327
Set type: interacting protein
Association: protein-protein associations from low-throughput or high-throughput protein-protein interaction data
Measurement: association by data aggregation

Genes (382):
CAP1, HADHB, RARS1, PFKL, OPLAH, RPS6KA1, UBA5, SHBG, WASHC5, COPG2, DYNC1LI2, PSMD1, H1-10, EIF3F, SH3BP1, TOLLIP, CORO7, ATG7, GNAT3, VPS26A, ZFTRAF1, FKBP8, CAT, GRK2, PRMT1,
TUBB4A, DHX15, ILKAP, DYNC1I2, CYFIP1, SYNCRIP, VCP, ATL3, HEATR3, CANX, PLS3, DNAJC9, PSMC5, ATP1A2, ATP1A3, ATAD1, ALDH2, ARHGEF2, SERPINH1, SCAMP3, GNAI2, ABCD1, TRIM28, MYO1E, PSMD6,
LPCAT1, DHCR7, DCTN2, SUN2, AP1B1, ATP5F1B, HNF4A, PABPC1, NCKAP1L, DNM1, PSMC4, XPO7, EIF3H, DNM2, XPOT, ATP1A4, TNPO2, DNM1L, SF3A1, IST1, ZYX, RPS6KA2, IPO5, SDHA, TIMM50,
ESYT1, ELMO2, PTK2B, RPS6KA3, PDIA6, CYRIA, HLA-B, ATXN10, IPO8, MYH9, TUBB8, GNA12, LPCAT2, AIMP1, IPO7, XRCC5, VDAC2, SERPINE2, SFXN3, GNAI3, IMMT, ERGIC3, CUL4A, MYO1F, ATP2A1,
SCFD2, KARS1, MCC, PCBP1, ITGB2, XRCC4, TNPO1, PPP1CC, ZMPSTE24, PPP1CA, ESYT2, NMI, TRAP1, NONO, HNRNPM, PSMD2, USP15, OGDHL, PRKACA, GNAO1, UBE3C, SHMT1, GFPT2, MARS1, DLST,
EIF3B, RBBP4, CAMK2D, NOMO1, ATP4A, UBA1, NCAPG, KIF5B, PSMD12, ERLIN2, PRKACB, PLOD1, PDHA1, JMJD6, SCCPDH, DOCK8, EIF4A1, MAX, CARS1, COPB2, HNRNPR, PLIN3, TRIP13, COPG1, ACOT8,
KTN1, GFPT1, HSP90B1, KHSRP, ACTN2, KPNB1, PREPL, ATAD3A, AFG3L2, PCBP2, SLC1A5, ARHGEF7, DHX9, ADK, CUL4B, EEF1G, AHCY, BAG6, M6PR, CARD9, ATP2A3, BUB3, ACTG1, ARHGAP4, DDB1,
CPT1A, CDC37, IKBKB, SERPINB8, LANCL1, STXBP2, EIF4G3, PPP1CB, IDH2, ALDH1L2, OTULINL, AARS1, GARS1, MCM6, PHGDH, ACTN3, OLA1, ACTN1, XPO4, IKBIP, PRMT5, SQOR, PRKCD, CTPS2, GMPS,
TUBB1, PABPC4, DNAJA1, HAT1, TARS1, PSMD13, ATP6V1H, SEC23B, CYRIB, ATP1A1, EEF2, CSDE1, PSMD7, IDH1, CSE1L, PPP2R2A, TUBB3, PPM1G, PSMD14, COLGALT1, LRPPRC, CAPN2, GART, LCP1, ATAD3C,
DDOST, CTTN, AP2B1, PDHB, RRM1, QARS, EIF4G1, EEF1D, PAICS, PAWR, LRRC8C, OGDH, CCT8, GNAS, CCT3, DHCR24, STAT3, HSP90AA1, SEC63, ERLIN1, CNOT11, CPSF6, HSP90AB4P, AP3B1, FAF2,
NCSTN, ATP2B4, CLGN, PSMC3, H1-2, MOGS, CCT7, SLC25A13, KCTD12, CTPS1, ATP2B2, UBA7, COPA, FAR1, HADHA, NIBAN1, SURF4, MCM4, XPO1, HSPD1, CNOT10, IARS1, PSMC6, XRCC6, PRKAG1,
PDCD6IP, IPO9, MCM2, FASN, SMARCB1, AGPAT5, ZWILCH, RNH1, ATP2B3, ATP2A2, CLTC, TBCD, CAPZA1, HSPA4L, GNA13, KIF5A, GALK1, TPP1, DARS1, HSP90AB2P, SCYL1, LMAN2, ALDH18A1, CYFIP2, EIF4A2,
MAPK1, EIF3D, COPE, ATP2B1, RPLP0, SNX6, FDFT1, PLS1, NEK9, EXOC5, CAND1, BZW2, CHI3L1, PFKP, SRPRA, ALAD, VPS35, ATP6V1B2, TUBAL3, POLD1, TUFM, SLC25A24, PLAA, STAT1, NRDC,
BABAM2, MTA2, GRK3, LARS1, LAMP2, WDR77, PSMD3, CNOT3, PPA2, HARS1, DPYSL2, EFTUD2, IMPDH2, SHMT2, SLC3A2, DNAJA2, CCT2, PRR4, HNRNPH1, GNAL, UQCRC2, CSTF3, HSP90AB1, NSF, ACTN4,
PPT1, SLC25A12, TMPO, PRKDC, TECR, ATP6V1A, HSP90AA4P, IKBKG, UBC, CCT5, CCT6A, TMEM62, DNM3, NUCLEOLIN, PABPC3, MSH2, VARS1, COPB1, ACTG2, HSP90AA2P, RNPEP, KIF5C, HNRNPD, NDUFS1, HSPA9,
PPP2CB, KLC1, PSMD11, SART3, ACLY, SLC7A5, CKAP4
